Transcription factor: ZNF14 (zinc finger protein 14)
Species: Homo sapiens
Database: ChEA3 tissue library, skin
Content: genes co-expressed with the factor in samples of this tissue

Co-expressed genes (300):
RP11-353H3.1, CASP3P1, LILRA2, TPTE2P6, ZNF846, PABPC1P11, TBC1D24, ZFP82, RFTN2, RP11-1148O4.1, ZNF490, CRYBA4, FNIP1, MPIG6B, EEF1A1P8, RP11-439L8.2, SEC22B, SIGLEC8, USP9YP3, RP11-64K7.1, MYT1L, SLC25A5P1, EEF1A1P28, SKP1, DCUN1D4,
EEF1A1P14, RP11-114H7.1, MTND4P30, AC006499.3, VENTX, BHMT2, MRPL32, ACTN4P2, LA16C-60G3.6, CBR4, SLC30A2, CSNK1A1, AC010886.2, AC018738.2, C17orf75, AC073551.1, PRPF39, RP11-288E14.2, NOS2P3, RPL7P8, AC006386.1, AC012005.1, GAPDHP72, EEF1A1P38, MTCO1P25,
RP11-190G13.4, PKP4P1, ACTG1P11, ACTG1P2, MTCO3P21, RPS16P9, RP11-490K7.1, IFT20, AC110926.4, EEF1A1P2, RP11-229P13.2, DFFB, STRN3, TPTE2P1, IARS2P1, BCAR1P2, CAMK2D, CTD-2267D19.4, RP4-641G12.4, PINLYP, RPS6P20, RP11-889L3.1, TLK1, RPL7P47, EEF1A1P36,
MOV10L1, CHP1, HVCN1, EEF1GP1, MEIS1, NLRP12, FABP3P2, RPL21P7, SIGLEC11, MOCS2, SLC35A1, LINC03042, RP11-362F19.2, LYL1, DPYSL2, LCN12, ZC3H11B, IL10, SEPTIN7P1, SPCS2P4, ZKSCAN3, PHKG1, CCDC158, ANXA2P3, SAR1A,
CAGE1, WASHC2EP, AC016712.1, RUNX1T1, ADRA1A, ANKRD7, RNASE4, IFT22, AC006499.6, AGXT, EIF5AP2, ARID5B, RP11-566K19.12, ACOXL, MINAR2, FAM216A, RPSAP53, AP000436.4, ZNF610, BKGD, MRPS18BP2, CTD-2542C24.2, PCDHGA8, RP11-73B8.1, FTLP3,
NPM1P6, RAP2B, NCMAP, SCN11A, PTEN, AMD1P4, RP11-12M9.4, PRXL2C, NR1I3, C6orf62, ZNF385C, MORF4L1, C1orf167, EEF1A1P3, GP2, RP11-330L19.2, EEF1A1P33, TBL1XR1, SVOP, NDUFA5P6, ATG12, ZKSCAN8P2, RPL15P18, PTCHD1, KCNK3,
MKRN9P, TMPRSS11BNL, FRRS1L, PLA2G5, RP11-169K16.8, SLAMF6, NPHS1, RP11-466F5.6, EEF1A1P25, SH2D6, MTCO3P13, ANXA2P1, PSPN, IFITM2, RP5-988G15.1, ZFX, FKBP1C, CFAP97D1, Z97634.3, CFI, TCAM1P, NPM1P48, AC111200.2, RP11-553P9.1, PCDH11Y,
RP11-74M13.4, RPL7P50, AKR7L, GAPDHP38, PLA2G2C, RIMKLA, ALDH6A1, CYP3A43, KBTBD3, OTUD6A, RP11-208P4.1, TMEM35B, POLN, EEF1A1P29, ZNF620, MTPAP, IL12B, TCEANC, PRDX3, ADGRG2, TMIGD2, PPP1CB, ANXA2P2, MARCKSL1P2, TCF23,
RP13-585F24.1, RP11-9D8.1, VSTM2A, CAPZA1, CD300LG, EEF1A1P19, BICC1, CCDC62, RPL21P127, RPL3P3, LDHBP1, TOR1AIP2, DENND10, EEF1A1P22, RP11-481K9.4, SLC30A7, CYP8B1, AC013474.4, ZMYM5, TTC39C, FCRL2, RP11-64C12.3, LUM, ATP1A4, RP11-778D9.4,
RPL7P33, CTC-543D15.1, ERGIC2, DEMA1, CDH7, L3MBTL1, RAB33B, TMEM263, GAPDHP64, ZNF969P, SUGT1P3, RP11-745O10.4, RP11-267J23.1, RP11-63K6.1, ZNF876P, CNBD2, RP11-85G20.2, AQP6, APOC1P1, SNX5P1, RBMS3, APOOP1, CR769776.3, MAP1LC3C, SMIM11B,
VENTXP4, TMSB4XP4, PDS5B, DGKB, MISO1, SEPTIN14, KCTD19, ZPBP2, RPL3P7, IDH1, SLC6A4, CDC40, RP11-483G21.3, ARL6IP5, BSND, CEP112, STRC, LYRM4, DYNC2LI1, PGGT1B, IYD, PRND, IAPP, HAMP, HMGB1P39,
ONECUT3, FKBP7, AL360294.1, SLC26A8, MSANTD1, ZNF619P1, EEF1A1P9, STAT2, GNG5B, RP11-111F16.2, C2orf68, RPL5P30, MPV17, RP11-34P1.1, RP11-247I13.3, TMEM130, RSPH10B2, RPS18P12, PSTK, AC063976.7, TLR10, RP11-420H19.3, KLB, FAM114A1, SLC36A2
